Organism: Homo sapiens
Source: miEAA, miRTarBase mature

microRNAs (5):
hsa-miR-25-3p hsa-miR-16-5p hsa-miR-615-3p hsa-miR-335-5p hsa-miR-124-3p

microRNA set: ARPC5L
